pentoxifylline
Homo sapiens, DSigDB

Evidence: PubChem bioassay activity

Targets (3):
- ABCB1 (ATP binding cassette subfamily B member 1)
- CYP1A2 (cytochrome P450 family 1 subfamily A member 2)
- CYP2C9 (cytochrome P450 family 2 subfamily C member 9)
